Gene set: PMC7688486-NIHMS1600952-supplement-7.xlsx-UP-gene Name
Species: Homo sapiens
Database: Enrichr library Rummagene signatures
Study: PMC7688486
Set type: gene sets mined from supplementary tables of open-access papers
Resource: https://rummagene.com/

Labelled up (691):
A1BG, ABAT, ABCA1, ABCA7, ABCA9, ABCD1, ABCG1, ABHD12B, ABHD15, ABHD6, ACE, ACSBG2, ADA, ADAMTS13, ADAMTS14, ADAMTS6, ADAMTSL2, ADGRA2, ADGRB1, ADSS1, AGRN, AK8, ALDH3B1, ALDH5A1, ALDOC,
ALOX5, ALS2, AMACR, AMBP, AMY1A, AMY1B, AMY1C, AMY2A, AMY2B, ANKRD24, ANKRD6, ANKRD65, AOX1, APC2, APCDD1, APLN, AQP5, ARHGEF12, ARPP21, ARRDC5, ARSA, ASB13, ASB16, ASXL1, ATOSA,
ATOSB, ATP2C2, ATP4A, ATP6V1C2, ATP8A1, ATXN1, AVPI1, BATF, BCL11B, BEST3, BEX1, BEX2, BHLHE40, BIK, BLNK, BRI3, BTG2, CACFD1, CADM1, CALCOCO1, CAMKV, CAPN11, CAPN12, CAPSL, CARD14,
CATSPERG, CBFA2T3, CC2D2A, CCDC13, CCDC148, CCDC159, CCDC184, CCDC188, CCDC24, CCDC87, CCDC89, CCND2, CCR1, CCR9, CCRL2, CD24, CD33, CD4, CD72, CD96, CDKN2A, CDKN2B, CDYL2, CEACAM21, CEMIP,
CEP70, CES3, CFAP263, CFAP70, CHPF, CHRNA1, CHURC1, CISH, CKM, CLBA1, CLEC11A, CLEC2D, CLIP2, CLSTN3, CNNM2, CNR1, COL18A1, COL24A1, COL27A1, COL6A1, COMP, CPLX1, CPQ, CREBRF, CRIM1,
CRYBG3, CSF1R, CTIF, CTNS, CTSF, CTSO, CTXN1, CXCL16, CXXC4, CYB561D2, CYFIP1, DACT3, DAPL1, DAZ1, DAZ2, DAZ3, DAZ4, DAZL, DBNDD2, DDIT4, DISP2, DIXDC1, DLEC1, DLL3, DMXL2,
DNAAF11, DNAAF3, DNAAF8, DNAAF9, DNAI1, DNAI7, DNAJB2, DNAJC28, DNAJC5B, DNMT3B, DNTT, DOC2A, DOCK4, DOK3, DOK7, DPEP1, DRC3, DUSP19, DUSP26, DYNC2H1, DYRK1B, DYRK3, EEF1A2, EFEMP2, EFHC1,
EFHC2, EGR4, EHD3, EIF4A3, ELAPOR1, EME2, ENPP2, ENPP5, EPHA2, EPSTI1, ERICH2, ERN1, ESPNL, ESR2, FABP3, FAM117A, FAM13A, FAM186B, FAM241A, FAM3B, FAM78B, FANK1, FBXL13, FBXL8, FBXO10,
FBXO2, FBXO32, FBXO36, FBXO44, FGF22, FILIP1L, FJX1, FLACC1, FLCN, FLT1, FMN1, FMO5, FNIP2, FOXH1, FRAT1, FRY, GAB2, GAB3, GAB4, GADD45G, GALNT7, GAREM1, GDPD5, GGACT, GGN,
GIMAP8, GIPC1, GJC3, GLMP, GLRB, GLRX, GM2A, GNB3, GNG7, GOLGA7B, GPC5, GPC6, GPER1, GPLD1, GPR153, GPR162, GPR18, GPR183, GPR55, GRAMD1B, GRAP2, GRID2IP, GRK1, GSTM2, GTF2IRD2,
GTF2IRD2B, GUCY2C, HBEGF, HES6, HES7, HID1, HOMER3, HPSE2, HR, HRC, HSBP1L1, HSD17B14, HSF4, IDUA, IFTAP, IGF1, IGF2R, IGFBP7, IGSF6, IL17D, IL23R, IL7R, ING4, INKA1, INSC,
IQCE, IQCH, IQUB, ITGA10, ITGA6, ITIH3, JAML, JMJD7-PLA2G4B, JMY, JOSD2, JSRP1, KALRN, KANK1, KANSL1L, KCNC3, KCNN2, KCP, KCTD11, KDM5B, KDM6B, KIF12, KIF13A, KIF17, KIFC2, KLF15,
KLHDC1, KLHDC7B, KLHDC9, KLHL24, KLHL30, L1CAM, LACC1, LCA5L, LDB3, LDLRAD3, LDLRAD4, LENG9, LGALS3BP, LLGL2, LMLN, LMNTD2, LMTK3, LPAR4, LRFN4, LRIG1, LRRC14B, LRRC24, LRRC26, LRRC27, LRRC28,
LRRC43, LRRC56, LRRC73, LRRIQ3, LTBP2, LVRN, LY96, LYRM9, LYSMD4, LZTS1, MAGIX, MAN1A1, MAP1A, MAP6D1, MAPKAPK2, MAPRE3, MCTP2, MDH1B, METRN, METRNL, MFAP4, MINDY1, MOK, MORN1, MPEG1,
MS4A14, MS4A7, MSRB3, MT1X, MT2A, MUC19, MXD4, MYL11, MYLK, MYLK3, MYO16, NAP1L3, NATD1, NAV1, NCF4, NCOR2, NEB, NECAB3, NEURL1B, NEURL2, NEUROG3, NHLRC4, NID2, NIN, NKX6-3,
NMNAT1, NMRK1, NOL3, NOL4, NOS3, NPAS1, NPC2, NPDC1, NPHP1, NR3C2, NRBP2, NRXN2, NTNG2, NUDT14, NUDT18, ODAD4, OPLAH, OR13A1, ORAI3, OSBP2, OSCP1, OSR2, OTOA, P2RX1, PAFAH2,
PARP9, PARVG, PBXIP1, PCBP4, PCDH9, PCDHB10, PCDHB11, PCDHB12, PCDHB14, PCDHB9, PCDHGA1, PCDHGA2, PCSK4, PDCD4, PDE3B, PDIA2, PECAM1, PELI2, PEX11G, PGBD5, PGPEP1, PHLDA1, PIGM, PIK3IP1, PIPOX,
PLA2G4B, PLCB2, PLD4, PLEKHA4, PLEKHG1, PLLP, PLPP7, PLVAP, PLXNA1, PLXNB1, PLXNC1, PNOC, PNRC1, PPFIA3, PPM1H, PPP2R5B, PRDM15, PRICKLE1, PRKAG2, PRL, PRNP, PROC, PROX1, PRR36, PRR5,
PSAP, PSCA, PSTPIP2, PTCRA, PTPN14, PTPN22, PTPN3, PTPRD, PTPRR, PTPRS, PTRH1, PURG, PXN, QPRT, QRSL1, QSOX1, RAB20, RAB24, RAB37, RAB39A, RAG1, RAG2, RALGDS, RAPGEF2, RARRES2,
RASA3, RASGRF1, RASSF4, RCOR2, REEP6, RELL2, RENBP, REP15, REPIN1, RGMB, RGS9BP, RHBDF1, RHOBTB3, RHPN1, RILP, RIMKLB, RIMS3, RNF144A, RNF152, RNF212, RNF213, RNF215, ROM1, ROR2, RPS6KL1,
RRAGD, RSPH3, RSPH9, RTL5, RTN2, S100A1, SACK1H, SAMD12, SAMD15, SAMD4A, SATB2, SBK3, SCARF1, SCIN, SCRN2, SEC31B, SELENOW, SEMA3B, SEMA4G, SEMA6C, SERHL, SERHL2, SERINC5, SERPINB10, SERPINB2,
SFRP5, SH3PXD2B, SHANK3, SHROOM2, SHROOM3, SIAE, SIGLEC6, SIM1, SIRT4, SIX5, SLA2, SLC14A1, SLC16A11, SLC16A3, SLC25A27, SLC26A11, SLC27A1, SLC38A7, SLC3A1, SLC43A2, SLC4A9, SLC66A1, SLC67A1, SLC6A8, SLFN5,
SLFNL1, SMAD3, SMARCD3, SMIM1, SMIM10, SMIM10L2A, SMIM10L2B, SMIM14, SNX20, SNX22, SNX9, SOCS2, SORBS3, SOX2, SPAG8, SPATA17, SPATA25, SPATA6, SPATA7, SPN, SRL, SRPK3, ST3GAL5, STAT2, STK36,
STMN3, SUGCT, SYNJ2BP, SYS1, SYT5, SYTL2, TAMALIN, TARS3, TASL, TBC1D16, TBC1D2, TBKBP1, TEC, TFDP2, TFF3, THBS3, THBS4, THTPA, TINAGL1, TLCD5, TLL2, TLN2, TLR4, TLR7, TMEM129,
TMEM132A, TMEM132B, TMEM140, TMEM150A, TMEM198, TMEM210, TMEM234, TMEM255B, TMEM273, TMEM278, TMEM86A, TMEM88, TMOD2, TNFAIP3, TNFRSF13C, TNS1, TP53INP1, TP53TG5, TPGS1, TPPP, TPTE, TPTE2, TRAPPC6A, TRIM72, TRPM2,
TRPM4, TRPM5, TRPM8, TSGA10, TSGA10IP, TSNAXIP1, TSPAN10, TSPAN32, TSPO, TTC16, TTC23L, TTC34, TTLL1, TTLL6, TTN, TXK, TYROBP, UAP1L1, UBASH3B, UBTD1, UMODL1, UNC13D, UROC1, USP18, USP41P,
VASN, VAT1, VIPR2, VMAC, VPS37D, VSIG10L, VWA1, VWC2, WDR31, WDR49, WFIKKN1, WNT6, XPNPEP2, YPEL1, YPEL2, YPEL3, YPEL4, YPEL5, ZBTB37, ZBTB46, ZBTB7B, ZDHHC1, ZDHHC24, ZFP3, ZFP36L2,
ZFP92, ZFYVE28, ZMAT1, ZMAT3, ZMYND12, ZNF106, ZNF358, ZNF449, ZNF467, ZNF488, ZNF579, ZNF580, ZNF608, ZNF629, ZNF771, ZNF775
